# 5'-hydroxyaverantin dehydrogenase activity

Organism: Aspergillus nidulans FGSC A4
Source: Gene Ontology annotations
Aspect: molecular function
Evidence codes: IEA electronic annotation; ISS sequence or structural similarity

Catalyzes the reaction: (1'S,5'S)-hydroxyaverantin + NAD+ = 5'-oxoaverantin + NADH.

Genes annotated directly (1):
- swtcG: enables, IEA; ISS

Identifier: GO:0140396
Parent terms: is a oxidoreductase activity, acting on the CH-OH group of donors, NAD or NADP as acceptor
